# zonula adherens

Organism: Xenopus tropicalis
Source: Gene Ontology annotations
Aspect: cellular component
Evidence codes: IBA biological aspect of ancestor; ISS sequence or structural similarity

A cell-cell adherens junction which forms a continuous belt near the apex of epithelial cells.

Genes annotated directly (3):
- actn1 (actinin alpha 1): located in, ISS
- plekha7 (pleckstrin homology domain containing A7): is active in, IBA
- vcl (vinculin): located in, ISS

Identifier: GO:0005915
Synonyms: adhesion belt; belt desmosome; intermediate junction; zonula adhaerens
Parent terms: is a adherens junction; part of apical junction complex
